# Color Blindness, Blue

Organism: Homo sapiens
Source: Enrichr library DisGeNET
Set type: genes associated with a disease
Resource: https://www.disgenet.org

Genes (16):
- ATF6 (activating transcription factor 6)
- BAD (BCL2 associated agonist of cell death)
- BCL2L1 (BCL2 like 1)
- CASP9 (caspase 9)
- DNM1L (dynamin 1L)
- ERG (ETS transcription factor ERG)
- FMO1 (flavin containing dimethylaniline monoxygenase 1)
- GNAT2 (G protein subunit alpha transducin 2)
- GSTT1 (glutathione S-transferase theta 1)
- MTRR (5-methyltetrahydrofolate-homocysteine methyltransferase reductase)
- NR2E3 (nuclear receptor subfamily 2 group E member 3)
- OPA1 (OPA1 mitochondrial dynamin like GTPase)
- OPN1SW (opsin 1, short wave sensitive)
- PDE6H (phosphodiesterase 6H)
- PON1 (paraoxonase 1)
- SDHC (succinate dehydrogenase complex subunit C)
